Organism: Homo sapiens
Source: CellMarker 2.0
Tissue: Bone marrow
Condition: Non-small Cell Lung Cancer

Marker genes (1):
- EPCAM (epithelial cell adhesion molecule): experiment (PMID 31819035)

Cell type: Mesenchymal stem cell, Bone marrow, Non-small Cell Lung Cancer
Cell Ontology: CL:0000134
Papers: Cancer-educated mesenchymal stem cells promote the survival of cancer cells at primary and distant metastatic sites via the expansion of bone marrow-derived-PMN-MDSCs. Cell death & disease 2019 (PMID 31819035)
